# positive regulation of monoatomic ion transmembrane transport (GO:0034767)

Organism: Homo sapiens
Source: miEAA, GO Annotations indirect mature

microRNAs (50):
- hsa-let-7a-5p
- hsa-miR-10a-5p
- hsa-miR-1200
- hsa-miR-124-3p
- hsa-miR-125a-3p
- hsa-miR-130b-5p
- hsa-miR-1324
- hsa-miR-146a-3p
- hsa-miR-150-5p
- hsa-miR-182-5p
- hsa-miR-186-3p
- hsa-miR-186-5p
- hsa-miR-192-5p
- hsa-miR-216b-5p
- hsa-miR-218-1-3p
- hsa-miR-218-5p
- hsa-miR-301a-5p
- hsa-miR-301b-5p
- hsa-miR-3167
- hsa-miR-3191-5p
- hsa-miR-3620-3p
- hsa-miR-3661
- hsa-miR-378a-5p
- hsa-miR-3908
- hsa-miR-3921
- hsa-miR-3934-5p
- hsa-miR-4312
- hsa-miR-4324
- hsa-miR-4524b-3p
- hsa-miR-4653-5p
- hsa-miR-4682
- hsa-miR-4753-3p
- hsa-miR-4768-5p
- hsa-miR-500b-3p
- hsa-miR-520g-3p
- hsa-miR-520h
- hsa-miR-544b
- hsa-miR-615-3p
- hsa-miR-627-3p
- hsa-miR-631
- hsa-miR-640
- hsa-miR-6778-3p
- hsa-miR-6790-3p
- hsa-miR-6809-3p
- hsa-miR-6821-3p
- hsa-miR-6833-3p
- hsa-miR-6880-3p
- hsa-miR-764
- hsa-miR-876-5p
- hsa-miR-9-3p
